# PMC2896697-425939.f1.xls-DOWN-hsa-mir-582

Organism: Homo sapiens
Source: Enrichr library Rummagene signatures
Set type: gene sets mined from supplementary tables of open-access papers
Resource: https://rummagene.com/

Labelled down (559):
RIMKLA, ITGB8, CMIP, CCDC178, MTCL2, NFASC, CAMTA1, JDP2, CNEP1R1, METAP1, HMGB2, ESRP1, LMX1A, ST18, SKP1, PAFAH1B1, HNRNPU, TNKS2, KLF12, VANGL1, AIF1L, EPB41L4B, TRPS1, GJA1, SFPQ,
NYAP2, ZSWIM5, FAM222B, OTULIN, RICTOR, GSE1, CDC42EP3, CACNA2D2, WDR35, RAB11FIP3, ZBTB41, FOXF1, ADCY1, ANKRD52, SFRP2, CHD7, MYCN, IQSEC1, FSTL1, FBXO11, UVRAG, B3GAT1, ZFHX4, MXD1, CCNJ,
RREB1, TBX18, TFAP4, SOCS1, ADGRL2, WAC, CREBZF, BMPR2, ADAMTS19, PPP1R2B, KLF15, MAP3K13, XPO4, FBXO45, APC, PPP1R9A, KPNA3, CDKN2A, MEF2D, MIER1, TBL1XR1, DCAF10, MINDY3, CD24, ANKRD50,
TRMT1L, PDE4A, XKRX, IPO8, SNX9, ZNF804A, CTNNB1, FOXO3, MEIS2, APP, THBS2, CSMD1, AAK1, EMSY, ELAVL3, HS6ST2, SLC7A11, ELAVL1, FAM120A, JAM3, PRDM2, HIF1A, GAS1, PPP1R2, SNX27,
SERBP1, DYRK2, FOXG1, AFAP1, ADAM12, SCUBE1, FBN1, WBP2, MAP1B, COQ10B, VTA1, MGAT4A, KDM6A, PFKFB2, ADGRG1, CBX3, PPP3CA, SLC44A1, ARSJ, CACNB4, MEGF9, C8orf44-SGK3, ATAD2B, FNDC3B, SALL1,
VANGL2, TCF4, IGF2R, CD81, SRF, PAM, ADAMTS5, ARL8A, ETV1, GPC4, SPRYD4, SH3TC2, RPS6KA3, GRIA4, STARD13, ERLIN1, TNRC6B, KPNA6, ALCAM, NPAT, MLEC, PTPRU, SCHIP1, PGAP1, ACVR2B,
HMGB3, SHROOM3, VAPA, FERMT2, NR5A2, CAPZA2, ADCY2, TPRG1, TBL1Y, KAT6B, DENR, RAI1, DCAF5, PRDM16, IKZF4, ATP6V1A, PTPN11, NOTCH1, CAMSAP2, AP1S1, EIF4G2, ELF5, TBR1, IMPACT, H2AZ2,
FAM13A, UCK2, KLHL28, AFF3, UBR5, SENP2, FAM91A1, CTDSP2, ZNF518A, GRM5, USP24, ARFIP2, AQP4, XYLT1, TSHZ3, CAV3, CCDC186, LNPK, REV1, TPM4, PPARA, PHACTR2, MBD2, USP47, SAMD12,
ARHGEF3, PPP4R3B, KPNA2, CSNK1A1, MTSS2, MAPRE1, DZIP1, BMPR1B, SUPT16H, VSX2, ABCC5, TNS3, KCNMB2, EIF2AK3, DNAAF9, BEST3, NUDT10, FOXN3, SORT1, GOLGB1, PPP2CA, UBE2B, CHODL, CYBRD1, TMEM132D,
MAP3K5, MECOM, BRPF1, RAB11FIP1, SLC4A8, UBE2E1, PDE4D, EPS8, NR2F2, IKZF1, RUNX3, CPEB1, PTCH1, CREBBP, SHANK2, NUFIP2, HOXA4, MYO9B, ELOVL5, HGF, TEAD1, DICER1, NFIB, YWHAQ, PRDM12,
RBMS3, NRIP1, MEIS1, MAPK14, AMBRA1, RASL11B, UNC13C, AP2M1, PMEPA1, CDH2, COL5A1, PPP1CB, ZNF148, RBFOX2, MAP3K1, ARPC4, GNAO1, SLC4A4, ZNF24, EIF2S1, B3GALNT1, RNF139, GLRX5, AFDN, TRAPPC8,
LY75, FOXP2, GABPB2, PGAM4, HNF4G, ATXN10, STRN3, GET4, PPP1R2P1, ABHD2, PDYN, ZC3H12B, ZFAND5, MSRB3, CAPRIN2, FKTN, ZBTB18, SIX4, FAT3, BCL11B, IKZF2, MON2, YWHAZ, CRISPLD1, GPR62,
PLPPR5, RAB39B, ABCC8, AKAP13, TENT4B, HNRNPDL, ASCL1, FCHO2, BZW1, ARHGAP26, EWSR1, ARNT, TMEM196, ZNRF3, USF3, NFAT5, PCDH10, MNT, CLCN5, CTNND2, PUM2, RDX, MSI1, XDH, PRELID3B,
ZMYM2, OGA, GCLC, EPC2, TBL1X, TCF12, SLC20A2, FAM110B, ZFHX3, ATP2B1, PRR15, SLC2A13, CACNA1C, SPOCK1, RALGPS1, RBFOX1, AXIN2, SNN, MITF, PKNOX1, CELF2, DDX6, DYNC1LI1, LRRTM3, FZD4,
PPARGC1A, RASD2, DGKI, SPTBN1, LY75-CD302, ZNF609, ST6GALNAC3, DAB2IP, CDC42BPA, ARX, EZH2, SYDE1, PHF3, SST, DDX3X, PARD6B, TNRC6A, MAEA, TMPRSS2, KRAS, SS18, CREM, ARF1, ANK1, LPCAT3,
MYO10, GPR85, JPH1, SLAIN1, ID4, SPAG9, MAP2K4, QKI, YTHDF3, SMAD2, ANKS1A, RUNX2, TMED10, INPP5B, BICD2, MKRN2, TGIF2, PTPN9, RANBP9, ADAMTSL1, NLK, ACVR1B, ARID2, SLC39A14, DMD,
EHMT1, ITSN1, MEX3B, ARAP2, AZIN1, NF1, LPGAT1, PRKAA1, SLC2A1, EBF3, FHIP2A, CPD, SMC3, SCRIB, PBX3, RUFY3, NAA15, PDIA3, SH3PXD2A, VPS13D, PGRMC2, CDK6, ATRX, ANKRD6, CREB5,
DAG1, EFNB3, DCP2, STAU2, R3HDM2, ZNF618, WAPL, KCNT2, HMGB1, CDKN2B, CEP57, CSRNP2, SGK3, SORBS1, TLX2, FRMD6, RALGAPB, STK38L, PLXNA2, MED14, NREP, KCMF1, RABEP1, SLC35A2, RNF125,
INSIG2, AQP2, NRP1, CCPG1, INTS6, NADK2, UBE2D3, ADRB1, HNRNPUL2, FBXO33, SATB1, PPFIA1, MTMR2, ORMDL2, SOX9, SRSF1, MAP7D1, SORCS3, XPR1, FLNB, ASAP2, TULP4, AMMECR1L, SRSF10, NOVA1,
MBOAT2, DYRK1A, PHLDA1, LRP6, GOLGA4, ZNF532, PAXBP1, SOX5, GPX8, ABTB2, TET3, FGF7, BRSK2, ZBTB10, PHF13, LARP4, MACIR, RAB11FIP4, GOLGA1, TMOD1, CUL3, RAB1A, KMT2E, NUDT11, LPAR1,
PRDM4, PISD, RGMA, ANKRD17, ANKRD11, SELENOI, ZNF362, PTPRJ, PCF11, LDLRAD4, RBM7, BICRA, EIF4E, TAFA5, KCTD4, NHS, AGO4, ADAM17, UBE2G1, UBE2D1, SRSF2, HIPK2, MRGBP, PEX5, BACH2,
ROBO2, FRMD4A, PAX8, NAP1L1, N4BP3, PI15, GABBR1, TANC2, FOXO1, ATP1B2, SLCO4C1, RAD1, ZNF654, MED26, STXBP3, CPNE8, PURB, BTRC, RBM15B, COG3, SLC31A1, SNTB2, MAFK, EPHA7, NDFIP1,
GRID1, PGAM1, FOXC1, DLC1, CDYL, PCSK2, TOP1, HNRNPA3, DLX5

Study: PMC2896697
